# production of molecular mediator involved in inflammatory response

Organism: Sus scrofa
Source: Gene Ontology annotations
Aspect: biological process
Evidence codes: IEA electronic annotation

The synthesis or release of any molecular mediator of the inflammatory response following an inflammatory stimulus, resulting in an increase in its intracellular or extracellular levels.

Genes annotated directly: involved in, IEA (4):
- ADAM17 (ADAM metallopeptidase domain 17)
- IL4R (interleukin 4 receptor)
- CHIA (chitinase acidic)
- CD83 (CD83 molecule)

Further genes annotated to more specific terms (3):
FCER1G SLC18A2 SYK

Identifier: GO:0002532
Parent terms: is a multicellular organismal process; part of inflammatory response
Child terms with annotated genes: histamine production involved in inflammatory response (1); serotonin production involved in inflammatory response (3)
